# PID_FAK_PATHWAY

Organism: Rattus norvegicus
Source: MSigDB C2, Enrichment Map gene sets
Note: members projected from human orthologs

Genes (52):
Acta1, Actn1, Arhgap26, Arhgap35, Arhgef11, Arhgef28, Arhgef7, Asap1, Bcar1, Bmx, Braf, Capn2, Ccnd1, Crk, Elmo1, Ets1, Fyn, Git2, Grb2, Grb7, Itga5, Itgav, Itgb1, Jun, Map2k1,
Map2k4, Mapk1, Mapk8, Mapk8ip3, Mapk9, Mmp14, Nck1, Nck2, Pak1, Pik3r1, Plcg1, Ptk2, Ptpn21, Pxn, Rac1, Raf1, Rap1a, Rap1b, Rasa1, Rhoa, Rock2, Rras, Sos1, Src, Tln1,
Vcl, Yes1
